Organism: Xenopus laevis
Source: Gene Ontology annotations
Aspect: biological process
Evidence codes: IEA electronic annotation

Genes annotated directly (3):
- pglyrp1.S: acts upstream of or within, IEA
- lyg2.S (lysozyme G-like 2 S homeolog): acts upstream of or within, IEA
- pglyrp2.L: acts upstream of or within, IEA

GO term: peptidoglycan catabolic process
The chemical reactions and pathways resulting in the breakdown of peptidoglycans, any of a class of glycoconjugates found in bacterial cell walls and consisting of long glycan strands of alternating residues of beta-(1,4) linked N-acetylglucosamine and N-acetylmuramic acid, cross-linked by short peptides.
Identifier: GO:0009253
Synonyms: murein catabolic process; murein catabolism; peptidoglycan breakdown; peptidoglycan catabolism; peptidoglycan degradation
Parent terms: is a peptidoglycan metabolic process; is a glycosaminoglycan catabolic process
